Organism: Homo sapiens
Source: miEAA, miRWalk GO mature

microRNAs (18):
hsa-let-7c-5p, hsa-miR-124-3p, hsa-miR-130b-5p, hsa-miR-16-5p, hsa-miR-181a-5p, hsa-miR-192-5p, hsa-miR-21-5p, hsa-miR-215-5p, hsa-miR-26b-5p, hsa-miR-30a-5p, hsa-miR-421, hsa-miR-484, hsa-miR-505-5p, hsa-miR-590-3p, hsa-miR-629-3p, hsa-miR-92a-3p, hsa-miR-92b-3p, hsa-miR-99a-5p

microRNA set: GO0042256 mature ribosome assembly
